Structure: Z4.aapa
Species: Caenorhabditis elegans
Database: Alliance of Genome Resources curated wild-type expression
Description: Post-embryonic cell of pedigree Z4.aapa.
Identifier: WBbt:0007734
Parent terms: is a post-embryonic cell

Genes expressed here (1):
- lin-12 (lin-12/Notch intracellular domain): (Nematoda Life Stage, in situ reporter) PMID:8647389
